Organism: Homo sapiens
Source: KEA3, STRING library
Content: functional partners from STRING

Associated proteins (1531):
A1BG-AS1, ABI1, ABI2, ABL1, ACTB, ACTG1, ACTN1, ACTN2, ACTN3, ACTN4, ACVR1, ADAMTS1, ADCY1, ADCY3, ADCY5, ADCY6, ADCY9, ADGRA1, ADGRA2, ADGRA3, ADGRB1, AFG3L2, AGTR1, AKAP13, AKT1,
ALK, ANAPC10, ANAPC7, ANGPT1, ANKRD28, APAF1, APIP, AQP10, AQP2, AQP3, AQP7, AQP9, ARAF, AREL1, ARF1, ARF3, ARF4, ARF5, ARF6, ARFIP2, ARHGAP1, ARHGAP27, ARHGDIA, ARHGEF28, ARHGEF3,
ARHGEF37, ARHGEF38, ARHGEF4, ARHGEF7, ARHGEF9, ARID4A, ARID4B, ARL1, ARL10, ARL11, ARL13B, ARL14, ARL15, ARL16, ARL17A, ARL17B, ARL3, ARL4A, ARL4C, ARL4D, ARL5A, ARL5B, ARL5C, ARL6, ARL8A,
ARL8B, ARL9, ARRB1, ARRB2, ASH1L, ASPM, ASPN, ATF2, ATF7, ATG3, ATM, ATP2B3, ATR, AURKA, AURKB, AURKC, BAG4, BAIAP2, BCKDK, BCL10, BCL2L1, BCL3, BCL6, BCR, BGN,
BIRC2, BIRC3, BIRC5, BIRC6, BIRC7, BIRC8, BMPR1B, BMX, BNIP3, BNIP3L, BOLA2, BOLA2B, BRCA1, BRK1, BUB1B-PAK6, BUB3, BUD31, C11orf24, C17orf75, CACNA1S, CALM1, CALM3, CAMK1, CAMK1D, CAMK1G,
CAMK4, CAPS, CAPS2, CAPSL, CARD10, CARD11, CARD14, CARM1, CASP3, CASP8, CCDC157, CCDC6, CCM2, CCM2L, CCNA1, CCNA2, CCNB1, CCNB2, CCNB3, CCND1, CCNE1, CCNE2, CCNF, CCNG1, CCNG2,
CCNI, CCNI2, CCNJL, CCNO, CCNP, CD180, CD300C, CD40, CD40LG, CD44, CDC14A, CDC14B, CDC16, CDC20, CDC20B, CDC27, CDC34, CDC37, CDC37L1, CDC42, CDC50B, CDC6, CDC7, CDCA7, CDK1,
CDK14, CDK15, CDK16, CDK17, CDK18, CDK2, CDK3, CDK4, CDK6, CDK8, CDKN3, CELF1, CENPE, CEP126, CEP95, CEP97, CFL1, CFL2, CFLAR, CHAD, CHADL, CHM, CHML, CHP1, CHP2,
CHUK, CIB1, CIB4, CLIP4, CLK1, CLK2, CLK3, CLK4, CMKLR2, CNBD2, CNOT4, CNPPD1, CNTRL, COXFA4, CPLANE2, CPN2, CPVL, CRABP2, CREB1, CREBBP, CREBL2, CSNK1A1, CSNK1G2, CSNK2A2, CSTF2,
CSTF2T, CT55, CTSA, CTU1, CUL1, CUL3, CXCL8, CYBB, CYBRD1, CYFIP1, CYFIP2, CYLD, DAAM1, DAAM2, DAXX, DAZAP2, DCAF7, DCN, DCTN4, DDB1, DDX42, DDX49, DDX55, DDX60, DDX60L,
DECR1, DENND10, DGAT1, DHX8, DICER1, DIRAS1, DIRAS2, DIRAS3, DIS3, DIS3L, DIS3L2, DMXL1, DMXL2, DNAAF1, DNAAF11, DNAJA1, DNAJA2, DNAJA3, DNAJA4, DNAJB1, DNAJB4, DNAJC27, DNAJC6, DNAL1, DNMBP,
DOCK1, DRC3, DRC5, DRG1, DRG2, DROSHA, DSTN, DUSP1, DUSP10, DUSP12, DUSP13B, DUSP14, DUSP15, DUSP16, DUSP18, DUSP19, DUSP2, DUSP21, DUSP22, DUSP23, DUSP26, DUSP28, DUSP29, DUSP3, DUSP4,
DUSP5, DUSP6, DUSP7, DUSP8, DUSP9, DYRK1A, DYRK1B, DYRK2, DYRK3, DYRK4, E4F1, ECM2, ECSIT, EFHB, EGF, EGFR, EGR1, EHBP1, EHBP1L1, EHMT1, EHMT2, EIF2AK4, EIF2S2, EIF6, ELMO2,
ELP1, ELP3, EML3, ENG, EP300, EPM2A, EPPK1, EPS8, EPYC, ERAS, ERBIN, ERC1, ESPL1, ETS1, EXO1, EZH1, EZH2, FADD, FAM110B, FAM162A, FAM184A, FASLG, FBXL14, FBXL15, FBXL19,
FBXW7, FCHO1, FCHO2, FGF2, FHDC1, FLII, FLNA, FLRT1, FLRT3, FMN1, FMN2, FMNL1, FMO1, FMO2, FMO3, FMO4, FMO5, FMO6P, FMOD, FOS, FOSB, FOSL1, FOXM1, FOXO3, FOXO4,
FOXRED2, FRYL, FYRD1, FZR1, G2E3, G6PD, GAB1, GADD45B, GAK, GALK1, GALK2, GALNT13, GAPDH, GAS7, GCK, GDI1, GDI2, GEM, GIN1, GLMN, GLRX3, GLRX5, GLYR1, GNA11, GNA12,
GNA13, GNA14, GNA15, GNAI1, GNAI2, GNAI3, GNAL, GNAO1, GNAQ, GNAS, GNAT1, GNAT2, GNAT3, GNAZ, GNB1, GNB2, GNB3, GNB4, GNB5, GNG7, GP1BA, GP1BB, GP5, GP9, GPD1,
GPD1L, GPHRA, GPHRB, GPN2, GPR3, GPR6, GRB2, GRHPR, GRID2IP, GRIPAP1, GRTP1, GSK3A, GSK3B, GUCY1A1, GUCY1B1, GULP1, HACE1, HAS1, HAS2, HAS3, HDAC1, HDAC10, HDAC11, HDAC2, HDAC3,
HDAC4, HDAC5, HDAC6, HDAC7, HDAC8, HDAC9, HECTD3, HEG1, HELZ, HELZ2, HIPK1, HIPK2, HIPK3, HIPK4, HMG20A, HMG20B, HMGB1, HMGB2, HMGB3, HMGB4, HNRNPA1, HNRNPD, HRAS, HS3ST3A1, HSD17B8,
HSP90AA1, HSP90AB1, HSP90B1, HSPA1A, HSPA1L, HSPA2, HSPA4, HSPA5, HSPA6, HSPA8, HSPA9, HSPB1, HSPH1, HUNK, HUWE1, IFNG, IFT122, IFT25, IGF1, IGF1R, IGFALS, IGSF10, IKBKB, IKBKE, IKBKG,
IL1A, IL1B, IL1R1, IL6, ILKAP, INF2, INO80D, INPP5E, INPPL1, INS, INSR, IP6K1, IP6K2, IP6K3, IPMK, IQCB1, IQGAP1, IQGAP2, IQGAP3, IRAK1, IRAK2, IRAK3, IRAK4, IRF7, ISLR,
ISLR2, ITCH, ITGB1, ITGB1BP1, ITPKB, ITPKC, ITSN1, ITSN2, JARID2, JUN, JUNB, JUND, KDM4B, KEAP1, KERA, KIF11, KIF12, KIF13A, KIF13B, KIF14, KIF15, KIF16B, KIF17, KIF18A, KIF18B,
KIF19, KIF1A, KIF1B, KIF1C, KIF20A, KIF20B, KIF21A, KIF21B, KIF22, KIF23, KIF24, KIF25, KIF26A, KIF26B, KIF27, KIF2A, KIF2B, KIF2C, KIF3A, KIF3B, KIF3C, KIF4A, KIF4B, KIF5A, KIF5B,
KIF5C, KIF6, KIF7, KIF9, KIFC1, KIFC2, KIFC3, KLF2, KLF4, KMT2A, KMT2B, KMT2C, KMT2D, KMT5A, KPNA5, KRAS, KREMEN1, KREMEN2, KRI1, KRIT1, KSR1, KSR2, LAMTOR2, LCK, LCMT1,
LENG9, LGALS4, LGR4, LGR5, LGR6, LIMA1, LIMD2, LINGO1, LINGO2, LINGO3, LINGO4, LPIN3, LRCH1, LRCH2, LRCH3, LRCH4, LRFN1, LRFN2, LRFN3, LRFN4, LRFN5, LRG1, LRGUK, LRIG1, LRIG2,
LRIG3, LRIT1, LRIT2, LRIT3, LRMDA, LRR1, LRRC1, LRRC10, LRRC10B, LRRC15, LRRC17, LRRC18, LRRC19, LRRC2, LRRC20, LRRC23, LRRC24, LRRC26, LRRC28, LRRC3, LRRC30, LRRC32, LRRC37A, LRRC37A2, LRRC37A3,
LRRC38, LRRC39, LRRC3B, LRRC3C, LRRC4, LRRC40, LRRC43, LRRC46, LRRC49, LRRC4B, LRRC4C, LRRC52, LRRC53, LRRC55, LRRC56, LRRC57, LRRC58, LRRC59, LRRC61, LRRC63, LRRC66, LRRC69, LRRC7, LRRC70, LRRC8A,
LRRC8B, LRRC8C, LRRC8D, LRRC8E, LRRC9, LRRCC1, LRRD1, LRRIQ1, LRRIQ3, LRRIQ4, LRRK1, LRRK2, LRRN1, LRRN2, LRRN3, LRRN4, LRRTM1, LRRTM2, LRRTM3, LRRTM4, LRSAM1, LRTM1, LRTM2, LRWD1, LSM1,
LUM, LY6K, LYN, MAD1L1, MAD2L1, MALT1, MAP2K1, MAP2K2, MAP2K3, MAP2K4, MAP2K5, MAP2K6, MAP2K7, MAP3K1, MAP3K10, MAP3K11, MAP3K12, MAP3K13, MAP3K14, MAP3K2, MAP3K20, MAP3K4, MAP3K5, MAP3K6, MAP3K7,
MAP3K8, MAP3K9, MAP4K2, MAP4K3, MAP4K4, MAPK1, MAPK10, MAPK11, MAPK12, MAPK13, MAPK14, MAPK15, MAPK3, MAPK4, MAPK6, MAPK7, MAPK8, MAPK8IP1, MAPK8IP2, MAPK9, MAPKAPK2, MARVELD3, MAST1, MAT1A, MAT2A,
MAU2, MBP, MDN1, MED9, MEF2A, MEF2B, MEF2C, MEF2D, MELK, MFHAS1, MKKS, MMP2, MMP3, MMP9, MOB1A, MOB1B, MOB2, MOB3A, MOB3B, MOB3C, MOV10, MOV10L1, MPRIP, MRAS, MRPL44,
MRTO4, MTOR, MUL1, MXRA5, MYC, MYCN, MYD88, MYH1, MYH10, MYH11, MYH13, MYH14, MYH15, MYH2, MYH3, MYH4, MYH6, MYH7, MYH7B, MYH8, MYH9, MYL12A, MYL2, MYL6, MYLK2,
MYO10, MYO15A, MYO16, MYO18A, MYO18B, MYO19, MYO1A, MYO1B, MYO1C, MYO1D, MYO1E, MYO1F, MYO1G, MYO1H, MYO3A, MYO3B, MYO5A, MYO5B, MYO5C, MYO6, MYO7A, MYO7B, MYO9A, MYO9B, NAIP,
NBR1, NCF1, NCF2, NCF4, NCK1, NCKAP1, NEDD4L, NEDD8, NEDD8-MDP1, NELFCD, NET1, NF2, NFAT5, NFATC1, NFE2L1, NFKB1, NFKB2, NFKBIA, NGF, NIM1K, NKIRAS1, NKIRAS2, NLRP11, NOC3L, NOD1,
NOLC1, NOS1, NOTCH1, NR2C1, NR2C2, NR3C2, NRAS, NRBP1, NRBP2, NRROS, NSD1, NSD2, NSD3, NTRK1, NYX, OCRL, OGN, OGT, OMD, OMG, OPTC, ORC1, P4HA1, PAK1, PAK2,
PAK3, PAK4, PAK5, PALMD, PASK, PATL1, PATL2, PBXIP1, PCOLCE, PDCD10, PDCD6IP, PDCL, PDE10A, PDE11A, PDE2A, PDE4A, PDE4B, PDE4C, PDE4D, PDE5A, PDE6A, PDE6B, PDE6C, PDE7A, PDE7B,
PDE9A, PDHX, PDK1, PDK2, PDK3, PDK4, PDP1, PDP2, PDPK1, PERP, PEX10, PEX12, PFKFB1, PFKFB2, PFKFB3, PFKFB4, PGM1, PGM5, PGS1, PHC2, PHC3, PHF11, PHF20, PHF6, PHF7,
PHLPP1, PHLPP2, PI3, PI4KA, PI4KB, PIDD1, PIK3C2A, PIK3C2B, PIK3C2G, PIK3C3, PIK3CA, PIK3CB, PIK3CD, PIK3CG, PIK3R3, PIK3R4, PIKFYVE, PIM1, PIM2, PIM3, PIP4K2B, PITPNM3, PKM, PKN1, PKN2,
PKN3, PLAU, PLAUR, PLCD1, PLD1, PLD2, PLD6, PLEKHB2, PLEKHD1, PLEKHH3, PLK1, PLK2, PLK3, PLK4, PLK5, PMS2, PNCK, PNPLA8, PODN, PODNL1, POLE, POLR1A, POLR2A, POLR3A, POSTN,
POTEF, PP2D1, PPEF1, PPEF2, PPM1A, PPM1B, PPM1D, PPM1E, PPM1F, PPM1G, PPM1K, PPM1L, PPM1N, PPP1CA, PPP1CB, PPP1CC, PPP1R3C, PPP1R7, PPP2CA, PPP2CB, PPP2R2A, PPP2R2D, PPP2R5A, PPP2R5B, PPP2R5C,
PPP2R5D, PPP2R5E, PPP3CA, PPP3CB, PPP3CC, PPP3R1, PPP3R2, PPP4C, PPP4R3A, PPP5C, PPP5D1P, PPP6C, PPP6R1, PPTC7, PRDM2, PRELP, PREX1, PREX2, PRKAA1, PRKAA2, PRKACA, PRKAR1A, PRKAR1B, PRKAR2A, PRKAR2B,
PRKCD, PRKCE, PRKCH, PRKCQ, PRKDC, PRMT5, PRP4K, PSKH1, PSME1, PSME3, PSME3IP1, PSTPIP1, PSTPIP2, PTEN, PTP4A1, PTPA, PTPDC1, PTPN1, PTPN12, PTPN13, PTPN18, PTPN2, PTPN20, PTPN22, PTPN23,
PTPN5, PTPN7, PTPRG, PTPRJ, PTPRR, PTPRZ1, RAB11A, RAB11B, RAB12, RAB14, RAB17, RAB20, RAB22A, RAB24, RAB25, RAB2A, RAB2B, RAB31, RAB39A, RAB39B, RAB42, RAB4A, RAB4B, RAB5A, RAB5B,
RAB5C, RABGAP1, RABGAP1L, RABL2A, RABL2B, RAC1, RAC2, RAC3, RACK1, RAD17, RAD23A, RAD23B, RAD9B, RADIL, RAF1, RAI1, RALA, RALB, RALGPS1, RALGPS2, RAP1A, RAP1B, RAP2A, RAP2B, RAP2C,
RAPGEF1, RAPGEF2, RASA1, RASD1, RASD2, RASGEF1B, RASGRF1, RASGRF2, RASGRP1, RASGRP2, RASGRP3, RASGRP4, RASIP1, RASL10A, RASL10B, RASL11A, RASL11B, RASL12, RASSF5, RBCK1, RCAN1, REL, RELA, RELB, REM1,
REM2, RERG, RERGL, RFC3, RFC4, RHEB, RHEBL1, RHO, RHOA, RHOB, RHOBTB1, RHOBTB2, RHOBTB3, RHOC, RHOD, RHOF, RHOG, RHOH, RHOJ, RHOQ, RHOT1, RHOT2, RHOU, RHOV, RHPN1,
RHPN2, RIN3, RIPK1, RIPK4, RIT1, RIT2, RNASEL, RND1, RND2, RND3, RNF11, RNF31, RNH1, ROCK1, ROCK2, RPS27A, RPTOR, RRAD, RRAS, RRAS2, RSF1, RSU1, RTN4R, RTN4RL1, RTN4RL2,
RUVBL2, RXFP1, RXFP2, S100A8, S100B, SCN2B, SCRIB, SENP3, SENP6, SENP7, SEPTIN1, SEPTIN2, SEPTIN4, SEPTIN5, SEPTIN7, SEPTIN9, SETBP1, SETD1A, SETD1B, SETD2, SETD7, SETDB1, SETDB2, SETMAR, SFN,
SGIP1, SGK3, SGSM1, SGSM2, SGSM3, SH3PXD2A, SH3PXD2B, SHANK1, SHANK2, SHARPIN, SHC1, SHOC2, SIGIRR, SLC2A10, SLC2A12, SLC2A13, SLC2A6, SLC2A8, SLC30A7, SLC35A1, SLC35A5, SLC45A1, SLC45A2, SLC45A3, SLC45A4,
SLIT1, SLIT2, SLIT3, SMC2, SMC4, SMC6, SMG1, SMTNL1, SMURF1, SMURF2, SMYD1, SMYD2, SMYD3, SMYD4, SMYD5, SNAI1, SNPH, SNRPA1, SNRPB, SOAT1, SOAT2, SOD1, SOS1, SOS2, SPAG17,
SPAG4, SPAG9, SPATA13, SPG7, SPTBN1, SPTLC2, SPTLC3, SQSTM1, SRC, SRF, SRPK1, SRRM1, SRRM2, SRSF6, SSH1, SSH2, SSH3, STAG2, STARD9, STAT3, STK11, STK25, STK26, STK32C, STK38,
STK38L, STK40, STRADA, STRIP1, STUB1, STX10, STX6, STX8, STXBP2, STYX, STYXL1, STYXL2, SUGT1, SUN1, SUN2, SUN3, SUN5, SUV39H1, SUV39H2, SYNGAP1, SYNJ2, TAB1, TAB2, TAB3, TAC1,
TANK, TAOK1, TAX1BP1, TBC1D10A, TBC1D10B, TBC1D10C, TBC1D12, TBC1D13, TBC1D14, TBC1D15, TBC1D16, TBC1D17, TBC1D2, TBC1D21, TBC1D23, TBC1D25, TBC1D26, TBC1D28, TBC1D29P, TBC1D2B, TBC1D3, TBC1D30, TBC1D3B, TBC1D3D, TBC1D3F,
TBC1D3G, TBC1D3H, TBC1D3K, TBC1D3L, TBC1D5, TBC1D8, TBC1D8B, TBC1D9, TBC1D9B, TBK1, TBL1X, TBPL1, TCF20, TEAD1, TEAD2, TEAD3, TEAD4, TEN1-CDK3, TESC, TFAM, TFDP1, TFRC, TGFBR1, TGFBR2, TGFBR3,
TIA1, TIAL1, TIAM1, TIAM2, TICAM1, TIRAP, TLR1, TLR10, TLR2, TLR3, TLR4, TLR5, TLR6, TLR7, TLR8, TLR9, TMEM100, TMEM109, TMEM127, TMEM203, TMEM250, TMEM47, TMEM87A, TMEM87B, TNF,
TNFAIP3, TNFRSF13C, TNFRSF1A, TNFSF11, TNFSF13B, TNPO1, TNPO2, TNS1, TNS2, TNS3, TNS4, TOLLIP, TOMM6, TOX, TOX2, TOX3, TOX4, TP53, TPBG, TPBGL, TPM1, TPM2, TPM3, TPM4, TPTE,
TPTE2, TRA2A, TRA2B, TRADD, TRAF1, TRAF2, TRAF3, TRAF4, TRAF5, TRAF6, TRAF7, TRAK1, TRAP1, TRIB1, TRIB2, TRIB3, TRIL, TRIM13, TRIM23, TRIP12, TRRAP, TSKU, TSR2, TSSK1B, TSSK2,
TSSK3, TSSK4, TSSK6, TUBGCP3, TUBGCP6, TXN, TYK2, UBA1, UBC, UBE2A, UBE2B, UBE2C, UBE2D1, UBE2D2, UBE2D3, UBE2D4, UBE2E1, UBE2E2, UBE2E3, UBE2G1, UBE2I, UBE2J1, UBE2K, UBE2L3, UBE2L6,
UBE2N, UBE2O, UBE2R2, UBE2S, UBE2T, UBE2U, UBE2V1, UBE2W, UBE2Z, UBE3A, UBL4A, UBTF, UBTFL1, UBXN7, UHMK1, UNG, USH1C, USP10, USP18, USP24, USP25, USP28, USP34, USP40, USP41P,
USP47, USP48, USP6, USP6NL, USP7, USP9X, UXT, VASN, VCL, VEGFA, VMA22, VPS45, VRK3, WAS, WASF1, WASF2, WASL, WDFY2, WDR59, WDTC1, WIPI1, WIPI2, WNK1, WRNIP1, WSCD1,
WSCD2, XIAP, XPNPEP2, XPO1, XPO5, XRRA1, YES1, YME1L1, YWHAB, YWHAE, YWHAG, YWHAH, YWHAQ, YWHAZ, ZAP70, ZBTB2, ZBTB35, ZDHHC13, ZDHHC17, ZDHHC18, ZFP36, ZFP36L1, ZFP36L2, ZFR2, ZMYND15,
ZNF146, ZNF217, ZNF367, ZNF616, ZNHIT6, ZYX

Kinase: MAP3K3 (mitogen-activated protein kinase kinase kinase 3)
